Organism: Homo sapiens
Source: Harmonizome
SNP-phenotype associations curated by ClinVar users from various sources

## Fibrosis of extraocular muscles, congenital, 3a, with or without extraocular involvement
Genes: TUBB3

## ACTH resistance
Genes: MC2R

## Microcephaly with chorioretinopathy, autosomal recessive
Genes: TUBGCP6

## Aniridia, cerebellar ataxia, and mental retardation
Genes: PAX6

## Myopathy, lactic acidosis, and sideroblastic anemia 1
Genes: PUS1

## Pontocerebellar hypoplasia, type 9
NT MGI. (Human Disease Ontology, DOID_0060278)
Genes: AMPD2

## Acromesomelic dysplasia Maroteaux type
An acromesomelic dysplasia that has_material_basis_in mutation in NPR-B receptor which results_in severe dwarfism, abnormalities of the located_in vertebral column and shortening of middle and distal segments in the located_in limb. (Human Disease Ontology, DOID_0080050)
Genes: NPR2

## Early infantile epileptic encephalopathy 13
Genes: SCN8A

## ISOVALERIC ACIDEMIA, TYPE I
Genes: IVD

## Myocardial infarction 1
Genes: CCT7, GUCY1A1

## Neuropathy, hereditary motor and sensory, Okinawa type
Genes: TFG

## Schneckenbecken dysplasia
Genes: SLC35D1

## Vater association with macrocephaly and ventriculomegaly
Genes: PTEN

## Hereditary leiomyomatosis and renal cell cancer
Hereditary leiomyomatosis and renal cell cancer (HLRCC) is a hereditary cancer syndrome characterized by a predisposition to cutaneous and uterine leiomyomas and, in some families, to renal cell cancer. (Orphanet Rare Disease Ontology, Orphanet_523)
Genes: FH

## Pallister-Hall syndrome
OMIM mapping confirmed by DO. [SN]. (Human Disease Ontology, DOID_9248)
Genes: GLI3

## Ceroid lipofuscinosis neuronal 4B autosomal dominant
Genes: DNAJC5

## Seckel syndrome 1
Genes: ATR

## Gaucher disease, perinatal lethal
Genes: GBA1

## Thyroid hormone metabolism, abnormal
Genes: SECISBP2

## Mental retardation, autosomal recessive 5
Genes: NSUN2

## Parietal foramina 2
Genes: ALX4

## Spherocytosis type 1
Genes: ANK1

## Cerebral folate deficiency
A reduced concentration of 5-methyltetrahydrofolate(2-) in the cerebrospinal fluid (CSF). 5-methyltetrahydrofolate is the active folate metabolite. (Human Phenotype Ontology, HP_0012446)
Genes: FOLR1

## Short-rib thoracic dysplasia 3 with or without polydactyly
Genes: DYNC2H1, NEK1

## Spinocerebellar ataxia autosomal recessive with axonal neuropathy
Genes: TDP1

## Inclusion body myopathy with early-onset paget disease and frontotemporal dementia
Genes: VCP

## PULMONARY FIBROSIS AND/OR BONE MARROW FAILURE, TELOMERE-RELATED, 1
Genes: TERT

## Oral-facial-digital syndrome
Genes: OFD1

## Peroxisome biogenesis disorder 2A
Genes: PEX5

## Dysequilibrium syndrome
Genes: VLDLR


Collection: ClinVar Gene-Phenotype Associations
